Organism: Homo sapiens
Source: Enrichr library lncHUB lncRNA Co-Expression
Set type: genes whose expression correlates most with the named gene across public RNA-seq samples
Resource: https://amp.pharm.mssm.edu/lnchub/

Genes (100):
- ANG (angiogenin)
- CPN2 (carboxypeptidase N subunit 2)
- KHK (ketohexokinase)
- ST20-MTHFS (ST20-MTHFS readthrough)
- SAA4 (serum amyloid A4, constitutive)
- SLC38A4 (solute carrier family 38 member 4)
- F9 (coagulation factor IX)
- RBP4 (retinol binding protein 4)
- HP (haptoglobin)
- CYB5A (cytochrome b5 type A)
- AGMO (alkylglycerol monooxygenase)
- ACSM5 (acyl-CoA synthetase medium chain family member 5)
- ADH6 (alcohol dehydrogenase 6 (class V))
- GYS2 (glycogen synthase 2)
- LPA (lipoprotein(a))
- SERPINA2 (serpin family A member 2 (gene/pseudogene))
- SLCO1B1 (solute carrier organic anion transporter family member 1B1)
- SARDH (sarcosine dehydrogenase)
- MTARC2 (mitochondrial amidoxime reducing component 2)
- PXMP2 (peroxisomal membrane protein 2)
- FUOM (fucose mutarotase)
- SLC22A1 (solute carrier family 22 member 1)
- ACBD4 (acyl-CoA binding domain containing 4)
- MASP2 (MBL associated serine protease 2)
- SERPINA4 (serpin family A member 4)
- BHMT2 (betaine--homocysteine S-methyltransferase 2)
- C8A (complement C8 alpha chain)
- F2 (coagulation factor II, thrombin)
- C8B (complement C8 beta chain)
- AGXT (alanine--glyoxylate aminotransferase)
- C6 (complement C6)
- HGD (homogentisate 1,2-dioxygenase)
- SERPINA11 (serpin family A member 11)
- HMGCL (3-hydroxy-3-methylglutaryl-CoA lyase)
- CPB2 (carboxypeptidase B2)
- SLC2A2 (solute carrier family 2 member 2)
- FTCD (formimidoyltransferase cyclodeaminase)
- SERPINF2 (serpin family F member 2)
- UGT2B10 (UDP glucuronosyltransferase family 2 member B10)
- ITIH4 (inter-alpha-trypsin inhibitor heavy chain 4)
- PLA2G12B (phospholipase A2 group XIIB)
- SLC37A4 (solute carrier family 37 member 4)
- ARG1 (arginase 1)
- IGFBP1 (insulin like growth factor binding protein 1)
- ARID3C (AT-rich interaction domain 3C)
- APOA5 (apolipoprotein A5)
- TFR2 (transferrin receptor 2)
- HAO1 (hydroxyacid oxidase 1)
- PECR (peroxisomal trans-2-enoyl-CoA reductase)
- ITIH1 (inter-alpha-trypsin inhibitor heavy chain 1)
- MAT1A (methionine adenosyltransferase 1A)
- A1BG (alpha-1-B glycoprotein)
- F11 (coagulation factor XI)
- EHHADH (enoyl-CoA hydratase and 3-hydroxyacyl CoA dehydrogenase)
- MTHFS (methenyltetrahydrofolate synthetase)
- IL27 (interleukin 27)
- CIDEB (cell death inducing DFFA like effector b)
- HYAL1 (hyaluronidase 1)
- PLGLB1 (plasminogen like B1)
- A1CF (APOBEC1 complementation factor)
- UPB1 (beta-ureidopropionase 1)
- ANGPTL3 (angiopoietin like 3)
- KLKB1 (kallikrein B1)
- RDH16 (retinol dehydrogenase 16)
- TTC36 (tetratricopeptide repeat domain 36)
- CYP2C8 (cytochrome P450 family 2 subfamily C member 8)
- NR1H4 (nuclear receptor subfamily 1 group H member 4)
- HPX (hemopexin)
- CGREF1 (cell growth regulator with EF-hand domain 1)
- AIG1 (androgen induced 1)
- CYP4A11 (cytochrome P450 family 4 subfamily A member 11)
- DMGDH (dimethylglycine dehydrogenase)
- GCKR (glucokinase regulator)
- PROZ (protein Z, vitamin K dependent plasma glycoprotein)
- SEPSECS (Sep (O-phosphoserine) tRNA:Sec (selenocysteine) tRNA synthase)
- HPR (haptoglobin-related protein)
- PLG (plasminogen)
- SERPINA10 (serpin family A member 10)
- CYP8B1 (cytochrome P450 family 8 subfamily B member 1)
- PON3 (paraoxonase 3)
- RIDA (reactive intermediate imine deaminase A)
- ADH4 (alcohol dehydrogenase 4 (class II), pi polypeptide)
- AMDHD1 (amidohydrolase domain containing 1)
- HAAO (3-hydroxyanthranilate 3,4-dioxygenase)
- MST1 (macrophage stimulating 1)
- APOM (apolipoprotein M)
- ACMSD (aminocarboxymuconate semialdehyde decarboxylase)
- APOC4 (apolipoprotein C4)
- PON1 (paraoxonase 1)
- PLGLB2 (plasminogen like B2)
- ECHDC3 (enoyl-CoA hydratase domain containing 3)
- SLC27A5 (solute carrier family 27 member 5)
- CYP4A22 (cytochrome P450 family 4 subfamily A member 22)
- THPO (thrombopoietin)
- PROC (protein C, inactivator of coagulation factors Va and VIIIa)
- NR1I3 (nuclear receptor subfamily 1 group I member 3)
- APOF (apolipoprotein F)
- PIPOX (pipecolic acid and sarcosine oxidase)
- ABCC6 (ATP binding cassette subfamily C member 6)
- DPYS (dihydropyrimidinase)

Gene set: LINC01714
